Term: cerebral cortical neuron
Species: Rattus norvegicus
Database: TISSUES (Jensen lab), experiments channel; confidence from 1 to 5
Description: One of the nerve cells that make up the cortex of the brain.
Identifier: BTO:0004102
Parent terms: is a neuron; part of cerebral cortex
Aspect: BrendaTissueOBO

Genes annotated directly: confidence 0, Array (1178):
Plaur, Fbxo2, Gpr12, Serpina1, Ryk, Rims1, Prkaa2, Ap4s1, Nr0b2, Ggcx, Psen2, Grik5, Col10a1, Vtn, B4galt1, B4galnt1, Fgf9, Dedd, Klk1c12, Pfkfb3, Map2k6, Casp1, Clrn3, Slc14a2, Sell,
Prr13, Sgk2, Acads, Ercc8, Mobp, Sipa1l1, Zfp326, Mbtps2, Dennd3, Nab1, Ccl20, Cep104, Cma1, Laptm4a, Gsr, Esrra, Prps2, Rgs14, Pnpla3, Klrb1a, Ss18, Cps1, Gtf2b, Inhba, Gpt,
Chrm1, Gabrb3, Cyp4f4, Kcnq3, Anxa3, Cartpt, Ahr, Mrps14, Calb2, F1LVL9_RAT, Ltbp1, Ctsk, Fev, Kbtbd12, Pank2, Slc9a2, Ppip5k2, Ets1, Kcnab2, Myh6, Ddr2, Sh2b3, Dlg2, Oprpn, Ugcg,
Cyp2e1, Clcnka, Ruvbl1, Pde4d, Syt17, Oxr1, Syt3, Phkg1, Myl7, Bmal1, Bmp3, Aldh1a1, Grpca, Rasgrp1, Slco1a2, Cckar, Klf4, Cav3, Gclc, Eif2ak1, Nppc, Neurod1, Brca1, Lemd2, Pdlim3,
Adrb2, Nell1, Ptgs2, Tpm2, Bpifa2, C7h8orf33, Klf6, Kcnn2, Mims1, Zfp292, Bmp6, Ccl11, Cdc25b, Erbb3, Prss8, Slco1a5, Gpr176, Pklr, Stx4, Slit1, Tacr3, Akap8, Atxn1, Prss35, Pgap2,
Nr3c2, Lcorl, Nat2, Xrcc5, Cox6a2, Psmb9, Slc24a2, Cd1d1, Edem3, Cntn4, Rnase3, Gna12, Capn8, Cd5, Med4, Il3, Man1a1, Fggy, Rab8b, RT1-N3, Pou2f3, Hint1, Ifngr1, Lrrc7, Wipf3,
Actn2, Ltbp2, Ptprf, Slc20a2, Krt8, Fshr, Camk2n1, Ptprm, Nrbp1, Urgcp, Amelx, Mvd, Gramd4, Grifin, Ucp3, Lzts1, Gabra1, C8b, Prm2, Grb14, Bet1, Cpsf3, Shank2, Gls2, Fbxo30,
Myc, Htt, Mme, Fgfbp3, Cyp2c23, Camlg, Klhl18, Chrm4, Ppp4r3b, Pten, Grin2b, Kcnk1, Rab13, Trappc6b, Grm7, Dab2, Igll1, Cit, Nop58, Cst8, Tcp11l2, Pde3b, Creg1, Fuca1, Rab2a,
Egfr, Adra2c, Vipr1, B3glct, Fah, Rapgef4, Cspp1, Fmod, Cyba, Krt14, Lsamp, Psip1, Dgkh, Slc25a26, Tle1, Mapk8, Slc25a30, Vps26a, Renbp, Grm2, Il18, Clba1, Andpro, Rom1, Tln1,
Tgm4, Rasa2, Rabep2, Togaram1, Kcnb2, Smad1, Hook1, Nkiras2, Mplkip, Pacsin2, Dlc1, Prkcg, Med25, Chrm5, Gne, Aldh2, Mmrn1, Pld2, Slc22a1, Cwf19l2, Calca, Amigo1, Gjb5, Ms4a2, Lamb2,
Chd6, Unc5b, Ocm, Cptp, Asah1, Glra3, Naa16, Zup1, Zfp386, Bud13, Kctd20, Clcn5, Syt1, Fdxr, Kcnj1, Ly6c, Slc28a2, Sack1f, Cbfa2t2, Lipc, Pdcd2, Kcnj4, Fstl1, Prl6a1, Myog,
Trappc3, Snap29, Myl3, Rasgrf1, Lipe, Snap91, Olr1, Polr2a, Hmgcl, Npr2, Nipbl, Gchfr, Ireb2, Nptx1, Gorasp1, Arl5a, Zp2, Alpi, Rplp1l3, Dgat1, Jag1, Mmp2, Kiaa0040, Eva1a, Tatdn2,
Lmna, Gabre, Hba-a1, Nrg2, Abracl, Wdr31, Scaf4, Rbbp9, Nbl1, Igf2r, Slc25a20, Xrn2, Pon1, Ppp1r36, Isoc2b, Scaf8, Clps, Zcchc8, Lbr, S100g, Zfp426, Dpep1, Rbp2, Crlf2, Semg1,
Ppp1r15a, Camk4, Rgs19, Gabrb1, Gmfb, Hand2, Mrpl50, Fen1, C4bpb, Utrn, Ralb, Ccnb1, Akirin2, Ube2e3, Csap1, Mrto4, Pttg1, Hfe, Cdk5r1, Ahsg, Abcb6, Rgs1, Slc9a1, Hsd17b10, Ccdc141,
Myh11, Nr4a2, Ldb3, Kalrn, Myl1, Iars1, Fblim1, Bmp7, Bcl2, Usp37, Hbegf, Ormdl2, Mtfr1, Csf1r, Il9, Nrn1, Msx2, Tmem120a, Gip, Ube2q2, Slc41a2, Tnni3, A0A0G2K8X5_RAT, Acy1, Med6,
Man2a1, Il1a, Pisd, Gzmn, Vcan, Slc35a1, Acadvl, Rab4a, Bacc1, Rida, Wfdc1, Or10al5b, Abcc8, Pdlim5, Neurl3, Lgals1, Bpifb4, Rph3a, Nog, Svil, Kcnh2, Gsta3, Exoc7, Zfp697, Gja3,
Prim2, Mbl1, Crhr1, Ppig, Tnr, Cenatac, Mmp11, Ccdc88c, Cerkl, Ogt, Gja1, Abhd14b, Crppa, Igf1r, Smc4, Tff3, Olr59, Epb41, Cdk5, R3hcc1, Ctrc, Thrsp, Slc26a1, Arl2, Pde7a,
Espn, Nme6, Atxn3, Serpini2, Zbtb38, Dbnl, Nexn, Cyp1a1, Pygl, Lypd8l1, Atic, Cd3g, Glra2, Prl8a4, Cept1, Hip1, Tmigd3, Slc16a6, Anapc16, Cnga3, Syk, Fdx1, Rab33b, Zhx2, Bmp2,
Akr1c3, Nos1, Agtr2, Evi5, Slbp, Kcne1, Acsl6, Lhb, Eif2b4, Nmt1, Pdp2, Slc1a6, Snrpb, Eaf1, Adar, Tspan8, Kdr, Ptgr3, Ate1, Mvp, Gfra2, Myl11, Cblif, Sox10, Fabp1,
Hes1, Pkn1, Hyal2, Cmss1, Avpr2, Gmpr, Cdkn1a, Ifnar1, Paqr3, Serpinb3a, Prrg1, Kcnj13, Atp4b, Tbc1d2b, Acvr1c, Gzmbl2, Adra2a, Cyp2c6, Star, Cd55, Chrm3, Pafah1b3, Adcy5, Slc15a1, Cadm1,
Cdh16, Osbpl2, Scarb2, Myl2, Pigl, Rnmt, Ripk3, Stambp, Igfbp6, Galt, Cd38, Cd52, Arl6ip6, Kyat1, Rhd, Neurog1, Slc17a1, Txnl4b, Col4a5, Prl, Lat, Guca2b, Synpo, C5ar1, Arf2,
Bub1b, Slc10a2, Gpc2, Kdm3a, Igfals, Chrm2, Doc2a, Hsd17b13, Akap5, Klf10, Rhbdl1, Tsc2, Hk2, Anapc15, Otc, Cyp26b1, Cep78, Gja5, Atf3, Fzd1, Scn9a, Sri, Hist1h2af, Tmem218, Sts,
Rho, Dock8, Ddit3, Per2, Mmp7, Vldlr, Srd5a3, Wbp11-2, Rab3c, Plpp2, Scgb1d4, Srgn, Cplx2, Mydgf, Rev1, Ehf, Serpina4, Nf2, Limk1, Atp2b4, Sele, Fez2, Mkrn2, Elp4-ps1, Rpap2,
Hpcal1, Fmo1, Cldn7, Sstr4, Sp4, Akt2, Mrps11, C8h15orf61, Palm2akap2, Vav2, Paqr7, Mtrf1l, Slc23a3, Slc6a12, Zfp775, Pxmp2, Cyp2g1, Apol3l1, Lgals9, Col11a1, Trim23, Akr1c3l1, Tubg1, Apeh, Cyp1a2,
Il6, Ivl, Pnn, Gon7, Slc6a5, Dpyd, Mmp16, Gpc1, Ddx21, Map4k1, Prdm2, Skic2, Csad, Lysmd4, Cd79b, Cnga1, Rassf5, Dcaf11, Atxn7l3, Chrna6, Il1b, Tlr4, Defb1, Akr1d1, Erbb4,
Hmgcs2, Prb3, Golgb1, Ctsh, Col5a2, Mycn, Arr3, Tmem237, Rab38, Ngfr, Chdh, Slc6a9, Shank1, Igsf6, Pik3r1, Rilpl2, Cpg1, Spire1, Endod1, Pdgfa, Rasa1, G0s2, Slc6a2, Dpysl3, Tcn2,
Aftph, Prodh2, Lepr, Ddx50, Armc6, Cdk18, Creb1, Anxa1, Cpz, Aldh1l1, Trh, Ldlr, Neo1, Kcnj6, Defal1, Arsb, Csnk1g2, Crk, Sult1c3, Cpd, Cacnb2, Ambp, Htr1f, Ptpn6, Zfp106,
Myh9, Qpct, Pip, St6gal1, Adarb1, Ppp1r13l, Rock1, Serpinb9, Qtgal, Hbe2, Phaf1, Stat5a, Il6st, Adcyap1r1, Ptbp3, Itpka, Tle4, Gad2, Cacna1s, Mpst, Sbf2, Htr2c, Dmac2, Scgb1d2, Asgr1,
Prkd3, Scn1b, Pias2, Vom2r75, Gfi1, Mtr, Camk2g, Kxd1, Dll1, Mrpl40, Pbsn, Fut2, Slfn2, Nos2, Rbp4, Gpr15lg, Tf, Oas1b, Col2a1, Akt3, Slc1a2, Kcnj15, Pts, Irf7, Rab8a,
Col8a1, Ctbs, Zfp280d, Hpd, Naa15, Ak4, Adcy3, Cckbr, Capn3, Apoh, Muc2, Slco2a1, Fgfr1op2, Aqp4, Or4c52, Rictor, Lin7b, Cox8b, Calml4, Nthl1, Cdh17, Kcnj3, Rbmx, Slc19a1, Slc35f6,
Ccn1, Gcnt1, Rabif, LOC100909593, Egln3, Enpp3, Ranbp3, Arl6ip4, Nxph1, Gabra2, Uck2, Ptpn3, Kcnj16, Nrp1, Cpt1a, Fgg, Pias3, Ppp1r9a, Fhip2a, Isl1, Atg16l1, Mtmr10, Nr1h2, Ret, Kcnma1,
Zfp111, Pfkfb4, Cdc42ep3, Emc8, Il9r, Ahnak, Cask, Nsdhl, Tfpi, Vezf1, Maz, Grin2a, Lbh, Smcp, Kcnab1, Tnfrsf1b, Fgfr1, Hsd3b7, Stxbp5, Tmt1b, F1LW26_RAT, Spink3, Lrrc8a, Oxnad1, D4AED7_RAT,
Apbb2, Psme4, Homer2, Cyp17a1, Mpdz, Spp2, Vom2r53, Nipsnap2, Tnnt2, Lum, Cyp7b1, Stat2, Bok, Krt19, Coq3, Reg1a, Ampd3, Lin7c, Pcsk5, Cyp2c11, Fgf5, Akr1c14, Cacna1b, RT1-Da, Padi4,
Hnrnpm, Aqp3, Slc2a5, Gnb4, Mark1, Dpp3, Atp2a3, Ampd1, Trappc14, Cpt2, Purb, Nup107, Tnf, Wasl, Gss, Cars2, Svbp, Rab11fip5, Cd53, Plcb4, Atp12a, Cd247, Mgll, Ciapin1, Ppox,
Smc3, Vom1r93, Galnt6, Map3k3, Scaf1, Syngr2, Id1, Gch1, Bgn, Atp4a, Taok1, Ssrp1, Nup54, Irs1, Gtf2f2, Tcea2, Si, Prune2, Apoa4, Mrpl11, Crh, Usf2, Htr2a, Fra10ac1, Slc25a17,
Nenf, Slc13a3, Ugt2b35, Abat, Dcaf7, Fgb, Limk2, Ppat, Metrnl, Blvra, Wt1, Ankib1, Sdc2, Acvr1, Fbxo38, Egr4, B3galt5, Junb, Suox, Cbs, Plin2, Vps39, Ctla4, Unc50, Il10,
LOC103689933, Kcnj14, Ccnc, Abtb2, Cfp, Aqp1, Kcnk3, Grm1, Lman1, Plaa, RT1-M3-1, Cyp2b3, St6galnac3, Rock2, Phrf1, Ttc8, Plcb3, C3, Lta, Lgr4, Yipf3, Serpinb2, Lyn, A2m, Mgmt,
Fshb, Grb10, Dapk2, Septin8, Tbc1d23, Scn8a, Camk2a, P2ry12, Nktr, Sult1d1, Eef2k, Pde6d, Egfl7, Kcnmb1, Med1, Rgn, Sult5a1, Gfra1, Arih2, Aldh5a1, Fcer1a, Triobp, Cacnb3, Chrna4, Sult1b1,
Tmem205, Fat1, Psmd10, Rgs8, Pex11a, Nlrp6, Chrnb4, Ide, Sgk1, Pla2g5, Lifr, Acaa1a, Capg, Scgb2a1, Slc4a1, Foxo1, Sgta, Lyve1, Fas, Il33, Ulk2, Pzp2, Htr7, Npy1r, Arnt,
Nfic, Pim3, Nnt, Cd48, Atrx-2, Adgrl3, Scn4a, Ube2h, Fbp2, Rph3al, Teddm1a, Smim12, Adcy6, Lrp2, Ccl2, Slc12a1, Rab3ip, C9h2orf69, Pdhx, Arrdc1, Rhno1, Foxa3, Rpa3, Tulp1, Tspan17,
Plscr3, Drd2, Apba3, Kcnh8, Exoc6, Ahcy, Pdpk1, Cntn6, Hsd3b5, Sys1, Hsd11b1, Mtmr7, Il4, Dus1l, Gstm2, Ap3m1, Usp19, Actn4, Slc6a3, Sstr1, Tmem53, Dpy19l1, Rabggta, Acvr2a, Sycp3,
Klhl41, Bbip1, Thbd, Ptpn21, Spast, Clk3, Efna1, Grin2d, Fabp9, Nr2f2, Lmnb1, Hal, Afdn, Spam1, Mxd4, Nek7, Grik4, Npr3, Echs1, Bdh1, Folh1, Il1rap, Ninj1, S1pr1, Tuba4a,
Scfd2, Kcna2, Pln, Fga, Acsm3, Lif, Kcnc1, P2rx3, Leo1, Umod, P2rx6, Csn3, Golga2, Homer3, Opn1mw, Stk24, Kcnt1, Zc3hc1, Pgam2, Dpp4, Sox13, Bid, Gucy1b2, Oprm1, Ctps2,
Rps6kb1, Ppp1r10, Zfand6, Slc14a1, Sh3gl1, Bcl2l2, C3ar1, Trpv1, Slc4a4, Anxa7, Exosc9, Ppp1r2, Rnase4, S100a4, Cyp24a1, Bend3, Irs2, Med13l, Mcm5, Hoga1, Mrpl44, Tmem101, Avp, St3gal5, Nvl,
Asic1, Lama1, Gipr, Ptgfr, Gjb2, Pcolce, Pitx2, Oprk1, Hipk3, Mfsd6, Tcf21, Il6r, Syngr1, Dpys, Ggt1, Klk1, Gbp2, Krt18, Sardh, Dhrs7b, Gk, Cga, Aifm2, Slc2a4, Ctsc,
Tns1, Dact2, Iqgap2, Pfkl, Cyp4a8, Rfk, Cpq, Barhl2, Timp3, Ptgfrn, Myo1e, Anpep, Cyp4f6, Pvalb, Got1, Lpar1, Hnmt, Mgat2, Ackr5, Acot2, Sdc1, Man2c1, Ankrd24, Nol3, Cpa2,
Kit, Cbx5, Slx9, Cth, Phf12, Nr4a3, Prkch, Gcn1, Apmap, Kitlg, Apoa1, Myh7, Pgr, Tardbp, Arnt2, Cipc, Mphosph8, Septin4, Ptpn5, Nox4, Cyp7a1, Xylt2, Asns, Spop, Arhgap25,
Vwf, Ccndbp1, Rfx5

Genes annotated directly: confidence 1, Array (1253):
A0A0G2K8N2_RAT, Aadat, Aagab, Aatk, Abcc1, Abcc9, Acaa2, Acadl, Acat1, Ache, Aco1, Acox1, Acp3, Acsl1, Acsl3, Acsl4, Acsl5, Actc1, Actr2, Acvr2b, Adam17, Adcy2, Adcyap1, Add3, Adgrl1,
Adgrl2, Adipor2, Adissp, Adk, Adprh, Aebp1, Afp, Agt, Agtpbp1, Agtr1a, Agtr1b, Agxt, Aif1, Aifm1, Aimp2, Ak1, Ak3, Akap1, Akap11, Akap12, Akip1, Akr7a2, Akt1, Aktip, Alas1,
Alb, Alcam, Aldh3a2, Aldh7a1, Aldob, Alg10, Alox15, Amd1, Anapc4, Ankfy1, Anp32a, Anxa2, Anxa5, Anxa6, Aopep, Ap1b1, Ap1s1, Ap2a2, Ap3m2, Apba2, Apc, Apex1, Aph1a, Apob, Apoc3,
Aqr, Arc, Arf3-2, Arf5, Arf6, Arfgap1, Arfgap2, Arfrp1, Arhgap1, Arhgef4, Arhgef7, Arl1, Arl10, Arl3, Arl4a, Arpc1b, Arpc5l, Arpp21, Arrb2, Art2b, Asb1, Asic2, Asl, Asmt, Asnsd1,
Atf2, Atosb, Atp13a1, Atp1b2, Atp1b3, Atp2b1, Atp2b2, Atp2b3, Atp2c1, Atp6v1c1, Atrn, Auh, Azgp1, B2m, B4galt6, Bag6, Bak1, Bcar1, Bcat1, Bckdha, Bckdhb, Bcl2l1, Bcl2l11, Begain, Bet1l,
Bicd2, Blmh, Bloc1s2, Bmyc, Bnip3l, Boc, Bpifa2f, Bpnt1, Brap, Brcc3, Btg1, Btg2, Btg3, Bud31, C17h5orf24, C19h19orf53, C1qb, C1qc, C1r, C4h2orf68, C7h22orf23, Ca2, Ca4, Cabp1, Cacna1a,
Cacna1c, Cacna1d, Calb1, Calu, Camk1, Camkk1, Camkv, Cand1, Cap1, Capn2, Capza1, Casp2, Casp3, Cast, Casz1, Cat, Cavin3, Cbfb, Cby1, Ccdc124, Cck, Ccnd1, Ccnd3, Ccng1, Ccnl1,
Cd200, Cd44, Cd47, Cd59b, Cd74, Cd82, Cd86, Cdc123, Cdc37, Cdc42bpa, Cdc42bpb, Cdc5l, Cdh2, Cdh22, Cdh8, Cdipt, Cdk1, Cdk13, Cdk17, Cdk4, Cdk5rap3, Cdo1, Cds1, Cebpb, Celf2,
Celsr3, Ces1c, Cgm4, Cgref1, Champ1, Chchd6, Chd2, Chga, Chgb, Chka, Chkb, Chmp1a, Chmp2a, Chn1, Chn2, Chordc1, Chp1, Chrna7, Chst10, Ciao1, Cibar1, Cited2, Ckmt1, Clcn3, Clip2,
Clns1a, Clpb, Clu, Cluh, Cmtm6, Cngb1, Cnih2, Cnksr2, Cnnm4, Cnot2, Cnpy2, Cnr1, Cntfr, Cntn1, Col1a1, Col3a1, Comt, Copb1, Cops7a, Cops8, Copz1, Coro1a, Cox4i2, Cox6c, Coxfa4l2,
Cp, Cplx1, Cpsf4, Cpsf7, Cpt1b, Cr1l, Crem, Crhbp, Crip2, Cript, Crot, Cryab, Cryba1, Cs, Csdc2, Csnk1a1, Csnk1d, Csnk2a1, Csnk2b, Cspg5, Csrp1, Ctdsp1, Ctnnd2, Cuta, Cxcl14,
Cxcr4, Cxxc5, Cyb5a, Cyb5b, Cyfip2, Cyp1b1, Cyp27a1, Cyp2c13, Cyp2d4, Cyp4a1, Cyth2, Dapk3, Dbp, Dcaf6, Dcn, Dctn1, Ddah1, Ddn, Ddost, Ddrgk1, Ddx46, Deaf1, Decr1, Dgcr6, Dgka,
Dgkg, Dgkz, Dhfr, Dhx36, Dhx9, Dis3l2, Dlat, Dlg1, Dlg4, Dlgap1, Dlgap4, Dlst, Dnaaf9, Dnaja3, Dnaja4, Dnajb1, Dnajb5, Dnajb9, Dnase1, Dnm1l, Dnm2, Dnmt1, Dnpep, Dock9, Dpf1,
Dpm2, Dpp6, Dpysl4, Dspp, Dusp1, Dusp6, Dut, Dync1h1, Dync1i1, Dync1i2, Dyrk1a, Dzip3, Ece1, Ech1, Eci1, Edf1, Eed, Eef1a2, Efemp1, Eftud2, Ehmt2, Eif2ak2, Eif2ak3, Eif2b1, Eif2b2,
Eif2b3, Eif2b5, Eif2s1, Eif2s3, Eif3d, Eif3m, Eif4e, Eif4e2, Eif4ebp1, Eif5, Eif5b, Elavl4, Eloc, Emb, Emd, Eno2, Enpp2, Ensa, Entpd2, Epha5, Ephx1, Ephx2, Ercc1, Ergic1, Ero1b,
Errfi1, Etfa, Etfdh, Exoc2, Exoc3, Ezr, F10, F1M7Z6_RAT, F2r, Faah, Fabp3, Fam135a, Fam162a, Fam216a, Fam241b, Fam32a, Fance, Farsa, Fasn, Fbxo21, Fbxo22, Fbxw5, Fcgr2a, Fcgrt, Fer,
Fgfr2, Fhip2b, Fkbp1b, Fkbp3, Flnc, Fmc1, Fn1, Fn3k, Fnta, Fntb, Fos, Fosl2, Foxg1, Foxk2, Foxn3, Frmd5, Fryl, Furin, Fut1, Fxyd1, G3bp2, G6pd, Gaa, Gabbr2, Gabra3,
Gabra4, Gabra5, Gabrb2, Gabrd, Gabrg2, Gak, Gamt, Gas6, Gatm, Gclm, Gdi2, Gfm1, Ggh, Ghr, Ghrh, Ghsr, Gipc1, Git1, Glg1, Glmn, Glod4, Glp1r, Glra1, Gls, Gnaz,
Gnb5, Gng10, Gng7, Gng8, Gnmt, Gnpat, Gnptg, Gnrh1, Gnrhr, Gns, Gpam, Gpc3, Gpd2, Gphn, Gpr161, Gps1, Grb2, Gria1, Gria3, Gria4, Grik2, Grin1, Grin2c, Grin3a, Grip2,
Grk2, Grk6, Grn, Grpel1, Gse1, Gsk3a, Gsk3b, Gsta4, Gstk1, Gstm1, Gstm3-2, Gstt2, Gtf3c1, Gucy1a1, Guk1, Gyg1, H2ax, Hadhb, Hagh, Hax1, Hba-a2, Hbb-b1, Hbp1, Hdhd2, Hdlbp,
Helz, Hgf, Hgs, Hiat1-ps1, Hibadh, Hif1a, Hikeshi, Hivep2, Hmbs, Hmga1, Hmgb2, Hmox1, Hmox2, Hnf1a, Hnf4a, Hpca, Hpcal4, Hras, Hs6st1, Hsd17b12, Hsd17b4, Hsd17b8, Hsf1, Hspa13, Hspa4,
Hspb1, Hspb6, Hsph1, Htr3a, Htr4, Icam1, Idh2, Idh3g, Idi1, Ifitm10, Ifrd1, Ift25, Ift46, Igbp1, Igf2, Igfbp3, Igfbp5, Il12b, Il13, Il15, Il1r1, Il4r, Ilkap, Imp3, Impa1,
Inf2, Ing4, Ino80e, Inpp4a, Ins2, Insrr, Ints13, Ipo7, Irf1, Irf3, Irgq, Itga7, Itgae, Itgb1, Itgb7, Itpr1, Itpr3, Ivd, Jag2, Jak1, Jak2, Jtb, Jup, KACB_RAT, Kars1,
Kcna1, Kcna4, Kcna5, Kcnc2, Kcnc3, Kcnd3, Kcnh3, Kcnj11, Kctd15, Khdrbs1, Kif13a, Kif3c, Kifc3, Klf9, Klhdc3, Klhl22, Kpnb1, Kras, Krt10, Krtcap2, L1cam, Lenep, Lep, Lgals3, Lhcgr,
Lhx2, Lims1, Lin7a, Lipa, Litaf, LOC100360507, LOC102546572, LOC103690022, Lox, Loxl1, Lpl, Lrch4, Lrfn4, Lrp3, Lss, Lxn, Lypla1, Lztr1, M0RCC9_RAT, Maco1, Macroh2a1, Madd, Maea, Maf, Mag,
Magt1, Mal, Man2b1, Manea, Maoa, Map1b, Map2k1, Map2k5, Map3k12, Map4k4, Mapk1, Mapk12, Mapk14, Mapk6, Mapk8ip1, Mapk8ip2, Mapk9, Mapkapk3, Mapre1, Marchf8, Mark3, Max, Mbp, Mcm6, Mcpt1l1,
Mcrs1, Mdm2, Mecr, Mep1a, Met, Mfge8, Mgat1, Mgst1, Mgst3, Minpp1, Mios, Mllt3, Mlst8, Mmadhc, Mms19, Mogs, Mpv17l, Mpzl1, Mras, Mrpl13, Mrpl23, Mrpl24, Mrpl38, Mrpl45, Mrpl58,
Mrps31, Mrps6, Msh2, Msn, Mta1, Mtarc2, Mtdh, Mtfr2, Mthfd1, Mtor, Mtpn, Mvk, Mx2, Mxi1, Myadm, Mybbp1a, Mybph, Mycbp2, Myh3, Myl9, Mylk2, Myrf, Myt1l, Naa20, Nae1,
Nalcn, Nap1l4, Napa, Nat1, Ncaph2, Ncbp2, Ncdn, Ncoa4, Ncs1, Ndrg3, Ndufa8, Ndufa9, Ndufaf3, Ndufc1, Ndufs1, Ndufs7, Ndufs8, Nectin1, Nefl, Nefm, Nek9, Nes, Nf1, Nfasc, Nfe2l2,
Nfia, Nfib, Nfkbia, Nfyb, Nfyc, Ngf, Nkapd1, Nolc1, Nos1ap, Nos3, Notch1, Npepps, Nphp1, Nppa, Npr1, Nptn, Npy, Nqo1, Nr1d1, Nr1d2, Nr2f6, Nr3c1-2, Nr4a1, Nras, Nrcam,
Nrdc, Nrg1, Nrgn, Nrxn2, Nrxn3, Nsf, Ntf3, Ntm, Ntrk2, Ntsr2, Nubpl, Nucb1, Nudc, Nup153, Nup50, Nup58, Nup88, Nup98, Nxf1, Oat, Ocln, Ola1, Opcml, Or10al7, Ormdl3,
P22k15, P2rx2, P4ha1, Pacs1, Padi2, Pafah1b2, Pak3, Papola, Papss1, Parp1, Parp2, Pax4, Paxx, Pc, Pcm1, Pcmt1, Pcmtd1, Pcmtd2, Pcp4, Pcsk2, Pcsk6, Pcsk7, Pcyt2, Pdcd10, Pdcl,
Pde1b, Pde2a, Pde4a, Pde4b, Pdhb, Pdia4, Pdk2, Pdlim1, Pdp1, Pdpn, Pdyn, Pdzd4, Penk, Pet100, Pex14, Pex2, Pex6, Pfdn2, Pfkfb1, Pfkfb2, Pfkm, Pggt1b, Phactr4, Phax, Phb1,
Phf20, Phldb1, Pi4kb, Picalm, Pigf, Pik3r2, Pin1, Pip4k2c, Pip4p1, Pip5k1c, Pitpna, Plaat3, Plagl1, Plat, Plcb1, Plcl1, Pld1, Plec, Plekha1, Plekhm2, Plekho1, Pllp, Plod3, Plpp1, Plpp3,
Plrg1, Pmpca, Pmpcb, Pnck, Pnlip, Pnoc, Pnpo, Pnrc1, Pnrc2, Polb, Pold3, Polr1d, Polr2g, Polr3a, Polr3k, Por, Pou3f3, Ppa2, Ppard, Ppid, Ppif, Ppil3, Ppm1a, Ppm1b, Ppp1r12a,
Ppp1r16b, Ppp1r21, Ppp1r9b, Ppp2r2c, Ppp2r3a, Ppp2r5a, Ppp3cb, Ppp3r1, Ppp5c, Ppp6c, Ppt1, Ppt2, Prickle2, Prim1, Prkcd, Prkce, Prkcz, Prl8a7, Prlr, Prmt1, Prmt7, Prpmp5, Prpsap2, Psma4, Psmb3,
Psmc3, Psmc4, Psmc5, Psmd11, Psmd13, Psme2, Ptbp1, Ptger3, Ptgir, Ptgs1, Pth1r, Ptk2, Ptk2b, Ptpmt1, Ptpn1, Ptpn11, Ptpn2, Ptpn23, Ptprc, Ptpre, Ptprn, Ptpro, Pttg1ip, Pxn, Pygm,
Rab12, Rab14, Rab28, Rab3a, Rab3b, Rab4b, Rab5b, Rabac1, Rabep1, Rabgap1l, Rabggtb, Rad23a, Rala, Ralbp1, Ralgapa1, Ralgds, Rara, Rasl11a, Rasl11b, Rassf2, Rb1, Rbck1, Rbfox2, Rbm10, Rchy1,
Rcn2, Rcn3, Reep2, Reln, Resp18, Rfc1, Rfc4, Rgcc, Rgs4, Rhoa, Rhoc, Rhoxf5, Ric8a, Rnaseh2a, Rnf112, Rnf130, Rnf157, Rnf4, Rnh1, Rnpep, Robo1, Rpl30, Rpn2, Rpp21, Rprd2,
Rragb, Rsad2, Rsph1, RT1-Ba, RT1-S3, Rxrg, S100a1, Safb, Samd1, Samd4b, Sart1, Sart3, Scamp1, Scamp2, Scd, Scfd1, Scg5, Schip1, Scn2a, Scn3a, Scp2, Sdc3, Sdha, Sdhaf2, Sec11a,
Sec31a, Sec62, Sema6b, Serinc3, Serinc5, Serp1, Serpinh1, Set, Sftpb, Sfxn1, Sh2b1, Sh3gl2, Sh3gl3, Sh3kbp1, Shc2, Sigmar1, Sik2, Sin3b, Sirpa, Sirt7, Skic8, Slc11a2, Slc12a2, Slc12a4, Slc12a5,
Slc13a2, Slc16a1, Slc16a7, Slc1a1, Slc22a3, Slc25a1, Slc25a10, Slc25a14, Slc25a23, Slc27a1, Slc27a2, Slc2a1, Slc2a2, Slc30a4, Slc32a1, Slc34a1, Slc35b1, Slc37a4, Slc3a1, Slc4a2, Slc4a7, Slc5a6, Slc6a15, Slc6a8, Slc7a1,
Slc7a3, Slc7a5, Slc8a1, Slk, Smad2, Smarca4, Smc1a, Smn1, Snap23, Sncb, Snf8, Snn, Snx4, Socs7, Sod2, Sorbs2, Sord, Sort1, Sos1, Speg, Spint2, Spock2, Spon1, Spr, Sptbn2,
Sptlc1, Srd5a1, Srpk2, Srsf11, Srsf5, Ssb, Ssbp1, Ssbp2, St13, St3gal2, Stard3, Stip1, Stk25, Stk38, Stmp1, Strn4, Stx12, Stx1b, Stx5, Stx7, Stx8, Sult1a1, Sult2a1, Sumo1, Supt5h,
Sv2a, Svop, Sycn, Syn1, Syn2, Synj1, Syt11, Tac1, Taf10, Taf6, Taf9b, Tagln3, Tango2, Tars1, Tbce, Tbp, Tcf12, Tcf3, Tcf4, Tcta, Tef, Tent4a, Tesc, Tfrc, Tg,
Tgfb3, Tgfbr2, Tgfbr3, Tgoln2, Thop1, Timm17a, Timm29, Tjp1, Tjp2, Tlcd5, Tmed10, Tmeff1, Tmem126b, Tmem183a, Tmem214, Tmem255b, Tmem59, Tmem69, Tmod2, Tmpo, Tmsb15b2, Tnc, Tnfrsf21, Tnfsf13, Tnrc6b,
Tns2, Tns3, Tom1l2, Top1, Top2a, Tor1aip1, Tp53, Tpbpa, Tpd52, Tpd52l2, Tpm4, Tpo, Tprg1l, Tpst2, Trap1, Trappc1, Trappc10, Trhr, Trib3, Trim3, Trim32, Trpc1, Tshr, Ttr, Tubgcp4,
Tufm, Tvp23b, Twf1, Txn2, Txnip, Txnrd2, Tyro3, Ubac2, Ube2a, Ube2g1, Ube2g2, Ube2i, Ube2j2, Ubqln1, Ubr1, Ubr5, Ubtf, Ubxn1, Ucp2, Ufsp2, Ugdh, Ugt1a1, Ugt2b, Ugt8, Unc119,
Uox, Uqcc2, Uqcc4, Use1, Usf1, Uso1, Vamp1, Vat1, Vcam1, Vcf1, Vegfa, Vegfb, Vgf, Vhl, Vmp1, Vom1r97, Vps29, Vps33a, Vps33b, Vps45, Vps4a, Vsnl1, Washc3, Wdfy1, Wdfy3,
Wdpcp, Wdr74, Wiz, Wsb2, Xpnpep1, Xtbd1, Ybx1-ps3, Yif1a, Ykt6, Ylpm1, Ythdc1, Zc3h4, Zdhhc5, Zeb1, Zfp148, Zfp180, Zfp36, Zfp423, Zfp580, Zfp622, Zfp692, Zftraf1, Zmat3, Zmym3, Zmym4,
Znrf1, Zranb2, Zswim8

Genes annotated directly: confidence 2, Array (465):
Cd9, Fkbp4, Psma3, LOC100911361, Ndufb5, Tpm3, Sdcbp, Park7, Syt5, Cdc34, Plp1, Huwe1, Celf1, Ap2m1, Cadps, Hnrnpa1, Rab11a, Nr2f1, Crygd, Psma7, Psme1, Me1, Cnbp, Add1, Atp5pf,
Gadd45a, Hacd3, Cox5a, Ndufb11, Map6, Rpl22, Cnrip1, Eif4a2, Ciao2b, Psmb5, Ptprs, Rplp2, Ndufb6, Gsta1, Dnaja1, Cx3cl1, Flot2, Psmb6, Odc1, Nap1l1, Cstb, Pam, Sec61b, Eid1, Map1lc3a,
Ctsd, Ppib, Hspe1, Ap2s1, Pkm, Acly, Atp5mc2, Pfn1, Ddx39b, Tecr, Elob, Alpl, Rps25, Hmgb1-2, Tmbim6, Atp5f1e, Tubb5, Myl12a, Id3, Tkt, Anapc5, Hk1, Zfp706, Bin1, Prkar1a,
Pigr, Pomp, Ctbp1, Cyp51, Atp9a, Csde1, Rhob, Dynlt1, Mat2a, Psat1, Mrpl3, Nsfl1c, Ndufc2, Arf4, Ptov1, Nme2, Fkbp2, Ppp1cb, Atp5mc1, Scarb1, Cd24, Prnp, Dynlrb1, Ndrg2, Prdx1,
Nup62, Becn1, Mif, Rps13, Selenow-2, Snd1, Dync1li2, Prkaca, Pdgfra, Dtd1, Arf1, Ap2b1, Lrrc59, Got2, Dclk1, Calm1, Camk2d, Tex261, Pitpnb, Gnl3, Ppp2cb, Dad1, Nudt4, Rab6a, Ppp1r1a,
Eif3b, Tubb4b, Gnai2, Ybx3, App, Prkar1b, Tpp2, Psmb2, Id2, Evl, Ces1d, Tmem47, Nedd4, Sds, Pdia3, Prdx6, Atp6ap1, Bdnf, Cltc, Ndufb8, Ina, Snrpn, Rac1, Jun, Tomm20,
Pdha1, Mt2, Fabp6, Qdpr, Eef1g, Homer1, Phgdh, Atp6v1d, S100a10, Eif4g2, Tmed2, mt-Nd5, Ttc3, Ptpra, Atp2a2, Serbp1, Scg2, Vcp, Smarcb1, Nptx2, Sptan1, Nucleolin, Nnat, Dnm1, Acot7,
Gdi1, Cct3, Slc25a3, Erp29, Pcbp4, Suclg1, Rpl14, Map1a, Ldha, S100b, Matr3, Map2, Dnaja2, Nsg1, Msmo1, Gstp1, Insig1, Higd1a, Mdh1, Ccne1, Rps7, Rbbp7, Lta4h, Elovl5, Map2k2,
Rpl36, LOC687780-2, Sdc4, Ppp2r2a, Hnrnpd, Hnrnpu, Cltb, Scg3, Gsto1, Acat2, Sirt2, Pafah1b1, Nckap1, Gucy1b1, Fdft1, Vamp2, Phb2, Naca, Atp1a1, Psma6, Dnajc5, Lamp1, Cacna2d1, Adap1, Sfpq,
Psma2, Cnn3, Rheb, Ctsb, Atp5f1d, Ppp1ca, F1LME6_RAT, Cnp, Rpl23a, Bad, Ndufs4, Cyc1, Micos13, Atp6v0a1, Hmgcr, Pfkp, Crmp1, Plcg1, Grina, Gad1, Ddx3x, Itm2b, Slc3a2, Tagln, Nell2,
Fdps, Rab11b, Cox7b, Txnl1, Egr1, Gde1, Arpc4, Snap25, Olfm1, Gpx1, Cycs-ps9, Slc6a1, Morf4l2, Gpx4, Trim63, Cabin1, Tpm1, Drd3, Tomm6, Sem1, Pygb, Tra2b, Ndufv2, Prkar2b, Uqcrc2,
Ptp4a2, Prkacb, Dhcr7, Ppp1cc, Dkc1, Atp6v1f, Ctsl, Cyb5r3, Pgrmc1, Ldhb, Ppp2r2b, Tspan3, Ccnd2, Ndrg4, Aldoc, Ndufa3, Uba52, Atp1a2, Gabbr1, Timm10b, Idh1, Hspa9, Atp5f1a, Dbn1, Gap43,
Serpine2, Cox7a2l, Rab10, Pmepa1, Trim8, Rraga, Pmp22, Gnao1, Gas7, Txnrd1, Ddt, Fyn, Mapk3, Clta, Gria2, Syt4, Slc25a5, Gabarap, P4hb, Cd63, Cdk16, Klc1, Eif4h, H2az1, Thra,
Hprt1, Calr, Atp6v1a, Nfix, Vamp3, Mpc1, Taldo1, Npm1, Gnb2, Stxbp1, Tnk2, Ndufb9, Zfp36l1, Ptprz1, Rab7a, Nme1, Mtch2, Psma5, Ube2b, Ppp3ca, Rpl10a, ENSRNOP00000051312, mt-Nd6, Akr1b1, Vdac1,
Slc25a11, Pdap1, Pea15, Mprip, Atp5if1, Cct6a, C1qbp, Prkcb, Map1lc3b, Psmd4, Hnrnpf, Akr1a1, Bex3, Tsc22d1, Bsg, Syp, Aplp2, Pi4ka, Abi2, Stx1a, Hnrnpk, Tle5, Ndufb3, Prdx2, Dpysl2,
Ndufb10, Rps27l, Agrn, Coxfa4, Amfr, Abcd3, Rpn1, Gosr1, Ptgds, Copb2, Psmd1, Gabarapl2, Hdac2, Camk2b, Prpsap1, Adh4, Tst, Ndufa6, Dcakd, Fis1, Lrpap1, Higd2a, Ppp2ca, Psmc1, Glud1,
Hadha, Rap1b, Hyou1, Hsp90b1, Ednrb, Sfxn3, Timp2, Ank3, Azin1, Psma1, Atp6v1b2, Rtcb, M0R6H0_RAT, Hspa5, Ssr4, Pja2, Rack1-2, Thy1, Snrnp70, Prdx3, Pcna, Pkia, Sqstm1, Psmb1, Churc1,
Psmd2, Nedd8, Ppdpf, Pdia6, Ncam1, Ssr3, Psmc2, Capza2, Rpl15, Atp1a3, Rpl18, Atp5po, Raf1, Ndufb2, Sprr1a, Stmn4, Srsf2, Polr2f, Stk39, Apbb1, Slc6a17, Kiaa0930, Uqcrfs1, Ctxn1, Ndn,
Timp1, Atp5pd, Vim, Aprt, Ptms, Nefh, Ndufa5, Sod1, Dars1, Fez1, Lamp2, Myl12b, Snrpd3, Mfsd12, Sqle

Genes annotated directly: confidence 3, Array (119):
- Actb (actin, beta)
- Aldoa (aldolase, fructose-bisphosphate A)
- Apoe (apolipoprotein E)
- Atp1b1 (ATPase Na+/K+ transporting subunit beta 1)
- Atp5f1b (ATP synthase F1 subunit beta)
- Atp6v0c (ATPase H+ transporting V0 subunit C)
- Canx (calnexin)
- Cd81 (Cd81 molecule)
- Cdc42 (cell division cycle 42)
- Ckb (creatine kinase B)
- Cox4i1 (cytochrome c oxidase subunit 4i1)
- Cox5b (cytochrome c oxidase subunit 5B)
- Cox6a1 (cytochrome c oxidase subunit 6A1)
- Cox8a (cytochrome c oxidase subunit 8A)
- Cpe (carboxypeptidase E)
- Crp (C-reactive protein)
- Cst3 (cystatin C)
- Dbi (diazepam binding inhibitor, acyl-CoA binding protein)
- Eef1a1 (eukaryotic translation elongation factor 1 alpha 1)
- Eef2 (eukaryotic translation elongation factor 2)
- Eno1 (enolase 1)
- ENSRNOP00000040703
- Fabp5 (fatty acid binding protein 5)
- Fabp7 (fatty acid binding protein 7)
- Fkbp1a (FKBP prolyl isomerase 1A)
- Flot1 (flotillin 1)
- Gapdh (glyceraldehyde-3-phosphate dehydrogenase)
- Gfap (glial fibrillary acidic protein)
- Glul (glutamate-ammonia ligase)
- Gnas (GNAS complex locus)
- Gnb1 (G protein subunit beta 1)
- Hmgcs1 (3-hydroxy-3-methylglutaryl-CoA synthase 1)
- Hnrnpa2b1 (heterogeneous nuclear ribonucleoprotein A2/B1)
- Hsp90ab1 (heat shock protein 90 alpha family class B member 1)
- Hspd1 (heat shock protein family D (Hsp60) member 1)
- Igf1 (insulin-like growth factor 1)
- Igfbp2 (insulin-like growth factor binding protein 2)
- Kctd13 (potassium channel tetramerization domain containing 13)
- LOC100910336
- LOC102555453 (60S ribosomal protein L12-like)
- Mapt (microtubule-associated protein tau)
- Marcks (myristoylated alanine rich protein kinase C substrate)
- Mdh2 (malate dehydrogenase 2)
- Mrfap1 (Morf4 family associated protein 1)
- mt-Co1 (cytochrome c oxidase I, mitochondrial)
- mt-Co2 (cytochrome c oxidase II, mitochondrial)
- mt-Cytb (cytochrome b, mitochondrial)
- mt-Nd1 (NADH dehydrogenase 1, mitochondrial)
- mt-Nd2 (NADH dehydrogenase 2, mitochondrial)
- mt-Nd4 (NADH dehydrogenase 4, mitochondrial)
- Mt3 (metallothionein 3)
- Mthfr (methylenetetrahydrofolate reductase)
- Oaz1 (ornithine decarboxylase antizyme 1)
- Oaz2 (ornithine decarboxylase antizyme 2)
- Pebp1 (phosphatidylethanolamine binding protein 1)
- Pgam1 (phosphoglycerate mutase 1)
- Pgk1 (phosphoglycerate kinase 1)
- Ppial4d (peptidylprolyl isomerase A (cyclophilin A)-like 4D)
- Ppp2r1a (protein phosphatase 2 scaffold subunit A alpha)
- Psap (prosaposin)
- Psmb4 (proteasome 20S subunit beta 4)
- Ptma (prothymosin alpha)
- Ptn (pleiotrophin)
- Rpl11 (ribosomal protein L11)
- Rpl13 (ribosomal protein L13)
- Rpl13a (ribosomal protein L13A)
- Rpl17-2
- Rpl18a (ribosomal protein L18A)
- Rpl19 (ribosomal protein L19)
- Rpl23 (ribosomal protein L23)
- Rpl24 (ribosomal protein L24)
- Rpl26 (ribosomal protein L26)
- Rpl27 (ribosomal protein L27)
- Rpl27a (ribosomal protein L27A)
- Rpl29 (ribosomal protein L29)
- Rpl3 (ribosomal protein L3)
- Rpl31 (ribosomal protein L31)
- Rpl32 (ribosomal protein L32)
- Rpl35 (ribosomal protein L35)
- Rpl37l1 (ribosomal protein L37-like 1)
- Rpl4 (ribosomal protein L4)
- Rpl5 (ribosomal protein L5)
- Rpl6-ps1 (ribosomal protein L6, pseudogene 1)
- Rpl7a-2
- Rpl8 (ribosomal protein L8)
- Rpl9 (ribosomal protein L9)
- Rplp0 (ribosomal protein lateral stalk subunit P0)
- Rps11 (ribosomal protein S11)
- Rps15 (ribosomal protein S15)
- Rps16 (ribosomal protein S16)
- Rps18 (ribosomal protein S18)
- Rps2 (ribosomal protein S2)
- Rps23 (ribosomal protein S23)
- Rps3 (ribosomal protein S3)
- Rps3a (ribosomal protein S3a)
- Rps4x (ribosomal protein S4, X-linked)
- Rps5 (ribosomal protein S5)
- Rps6 (ribosomal protein S6)
- Rps8 (ribosomal protein S8)
- Rpsa (ribosomal protein SA)
- Rtn1 (reticulon 1)
- Slc1a3 (solute carrier family 1 member 3)
- Slc25a4 (solute carrier family 25 member 4)
- Sparc (secreted protein acidic and cysteine rich)
- Sparcl1 (SPARC like 1)
- Sst (somatostatin)
- Stmn1 (stathmin 1)
- Sub1 (SUB1 regulator of transcription)
- Tmsb10 (thymosin, beta 10)
- Tmsb4x (thymosin beta 4, X-linked)
- Tuba1a (tubulin, alpha 1A)
- Tubb2b (tubulin, beta 2B class IIb)
- Uchl1 (ubiquitin C-terminal hydrolase L1)
- Ywhab (tyrosine 3-monooxygenase/tryptophan 5-monooxygenase activation protein, beta)
- Ywhae (tyrosine 3-monooxygenase/tryptophan 5-monooxygenase activation protein, epsilon)
- Ywhag (tyrosine 3-monooxygenase/tryptophan 5-monooxygenase activation protein, gamma)
- Ywhah (tyrosine 3-monooxygenase/tryptophan 5-monooxygenase activation protein, eta)
- Ywhaq (tyrosine 3-monooxygenase/tryptophan 5-monooxygenase activation protein, theta)
- Ywhaz (tyrosine 3-monooxygenase/tryptophan 5-monooxygenase activation protein, zeta)
